Regulon: GATA19 binding targets
Species: Arabidopsis thaliana
Database: Plant Cistrome DAP-seq (O'Malley et al. 2016)
Family: C2C2gata
Product: GATA transcription factor 19
GEO sample: GSM1925214
Assay: DAP-seq on native, methylated leaf genomic DNA
Peaks: 202
Target rule: peak summit from 1,000 bp upstream to 200 bp downstream of the gene start

Genes with a peak near their start (84):
RS31a RAN3 AT5G44040 AT2G10950 AT5G55640 AT1G22180 GDPD5 PRF5 AT5G44050 AT5G16280 p24beta2 AT5G25070 AT3G62285 AT1G74205 UGD2 TLP10 VAP27-1 AT3G14960 AT5G04610 AT3G19230 EYE AT1G72190 AT5G24490 XTH29 APY1
AT4G14060 AT1G74370 AT3G16160 AT5G25080 AT4G24015 AT2G33220 AT1G14205 AT3G45740 AT1G04420 AT4G32160 AT1G01230 AT3G58050 UGD3 CFM2 AT2G01023 AT5G64170 ERF1-1 MYB98 AT5G47890 AT2G46560 AT2G44735 cICDH AT3G46020 AT4G36648 AT2G44730
AT1G07985 AT3G45730 AT3G19240 AT3G06310 AT5G53140 AT2G30120 AT1G21738 GUT15 AT3G01260 FRD3 AT3G62280 AT3G06320 NUDT22 NAI2 RCI2A AT5G44330 CAD1 AT1G72690 BIOF MC4 AT5G51440 AT5G47480 VTI1B AT3G27250 AT2G34580
AT5G24480 DRL1 AT5G16210 AT4G08455 AT3G50123 AAE13 ABCI17 AT2G25350 AT5G47390
